Organism: Homo sapiens
Source: Harmonizome dataset DISEASES Text-mining Gene-Disease Association Evidence Scores
Set type: disease
Association: gene-disease associations from automated text-mining of biomedical literature
Measurement: association by text-mining

Genes (344):
SCN5A GPD1L KCNQ1 SCN3B PRKAG2 KCND3 RANGRF HCN4 KCNH2 SCN1B KCNE1 CACNA1C KCNE3 KCNE2 SCN2B SCN4B NOTCH1 CACNB2 KCNJ2 CACNA2D1 ANK2 CA5B KCNE5 RYR2 SCN8A
ST20 NAV1 TRPM4 PKP2 ANK3 SCN3A HCN2 HCN1 GJA5 HEY2 MSTO1 KCNJ8 IRX4 TBX5 AP2A2 SAMD8 MYL7 PRSS30P SCGB1D2 TBX3 IGLV2-8 NKX2-6 FGF11 KCNE4 IRF6
NPPA XIAP KCNA4 CAV3 CHD4 DPP6 HCN3 KCNJ5 FBXO42 ABCC9 TMEM43 KCNIP2 SCN4A KCNC1 GATA5 CYP27B1 FPGT AOPEP IRX5 PRKAG3 SCN10A RGS6 NAV2 KCND2 KCNB2
PODXL SGSM3 IGLV2-14 PRKAR1B RCAN2 TBX2 GPD1 KCNT1 SLC22A16 SUGP1 SLMAP FGF12 MYH6 KCNA5 EVC VDAC3 GJA1 GSPT1 ANK1 DIS3 ACOT13 GJC3 IRX6 TNNT2 IRX1
PRKAA2 PRMT6 KCNJ16 SSNA1 ERAS JPH2 FBXL15 GATA6 NECTIN1 FGF14 CACNA2D2 CNBP SLN GREM2 LCK PCLAF NINJ1 USO1 MYBPC1 WARS1 CASQ2 CACNA1D TPTE H1-1 GLE1
PIK3C2A GYS1 TIMELESS NBPF10 PITX2 JUP CANX ACE TUBGCP4 EVC2 PDZD2 ADO CARM1 IMPDH2 MIR133B PLAT KCNJ3 HRC HBE1 LAMP2 MBD1 KCNJ11 AADACL3 KCNA2 ZNF85
BSN DLG5 DLG1 THBS4 EMD DMD CBS GATA4 DSG2 PGAM2 NPR3 ACADVL DUT SLK HVCN1 DSC2 HES2 JAG1 PEG10 INS PRMT1 TNFRSF4 PTPRN2 RCAN1 YARS1
TRIM21 ITGA2 CACNA1G GAA CPLX4 TP53INP1 RIPK4 NEDD4 GRHL1 HNRNPK MAP9 RGS4 RO60 SSB LMNA FUS COLQ BLVRA CILK1 HLA-DOB SNRNP70 TRPM7 NLE1 HLA-DRB1 TNNI3
ERV3-1 NKX2-5 PTP4A1 ITGB1BP2 ARHGAP24 CALR PPT1 HEY1 STK11 ACSL1 IGLV3-9 IMPDH1 ALDH4A1 MPIG6B CAVIN2 DNAH8 RLN2 ABCC8 NODAL IGHV1-2 BMP2 SH3BP5 RRAD PYGM DTNA
PLN DHDH SLC1A5 PDLIM1 MYH7 BCHE SLC6A15 RND3 HSPA9 CHM PER1 KLK15 PRIMA1 SLC35B2 ARID1A ADGRL4 TP73 CRYAB TGFB1 BIN2 FAF1 PRKAR1A SLC6A7 CACNA2D4 TFAP2B
FOXO4 FKTN HDAC3 EFS INA ATIC TWIST1 CFD CA1 HLA-DQA1 TERF2 NPPB COX5A CCNA2 PSAT1 PTCH1 IGLV5-52 IGLV3-10 ANXA6 CSRP3 ZP3 IARS1 ADRB1 CRP NGF
FDX1 FH GJC1 CAPN3 SLC50A1 MNX1 ATP2C1 LY96 CD1C PIDD1 SIX2 NKX6-2 APOH DES GOT1 KL EHF RNF112 XRCC6 LSS CALM3 CALM2 FHL2 SCNN1A CALM1
BBOX1 MGAM GOT2 MB CXADR MYL2 KCNJ12 APLNR CDK2 HTN3 DSC3 MGP ZNF185 ACHE PDSS1 DAG1 BTNL2 CD59 MLX PYGB PYGL KLF10 SLC4A4 ADORA2A TLR7
MEGF6 CLCN1 SPIC PRRC2A MME JMJD6 ENPEP MMD GGT1 OR10R2 MECOM IGLV7-43 AMY2A ETV3 PER2 TNC SMOX DLL1 SDCBP

Gene set: heart conduction disease
A cardiovascular system disease that involves the heart's electrical conduction system. (Human Disease Ontology, DOID_10273)
